# Foxo3 (forkhead box O3) (part 3 of 3)

Organism: Mus musculus
Source: TFLink, small- and large-scale evidence

Targets, continued:
Slc41a2, Izumo1, 3110001I22Rik, Map9, Ap1g1, Actr2, Myl4, Slc71a2, Arfgef1, Vps39, B3gat2, Dyrk3, Rpp14, Rtn4, Stil, Ifrd2, Nab1, Tent4b, Plk3, Clhc1, Prpf19, Nmd3, Rin3, Ttc39a, Rundc3a,
Ube2q1, Spaca6, Slc27a2, Ddx51, Cttn, Dock7, Nudt4, Sdhd, Mthfd1, Rhpn1, Emc8, Tuba8, Bnip2, Clptm1, Pitpnb, Vcp, Cnst, Tmem62, Mapda, Zfp874b, Vdac2, Ero1a, Ift140, Nr1d2, Ptprz1,
Wdr45b, Cdc6, Tomm34, B3galt6, Tnni2, Dcbld2, Tbc1d4, Kdg4, Shisa6, 1810062G17Rik, Chga, Sp3, Styx, Tmem247, Trappc13, Clint1, Arhgef10, Dhcr7, Mad2l2, Akap7, Ccdc186, Atg3, Wdfy1, Etv3, Cse1l,
Slc16a9, Zfp51, Adamts17, Pomt1, Otulin, Wdr48, Ets1, Clstn2, Adk, Slc60a2b, Tpk1, Zbed4, Cdc42bpa, Slc6a17, Pcca, Egfl7, Sucla2, Myl6b, Ktn1, Snx32, Xntrpc, Mcub, Rhbdd2, Prkar2a, Hbegf,
D16Ertd472e, Srp9, Tpmt, Kxd1, Erh, Lap3, Pou2f2, Cd47, Crls1, Rab6a, Hyal1, Ptma, Rpl35, Edem1, Nceh1, Snx29, Dcaf8, Col27a1, Nup188, Traf3, Lsm14a, Gdf10, Nol7, Insig1, Fahd2a,
Sin3a, Sec22a, Mcl1, Ramac, Pld2, Abat, Prn, Atxn2l, Tkt, Cabp4, Cbln3, Zfp385b, Efl1, Ryr2, Mrps26, Bpgm, St8sia6, Ptp4a3, Morn5, N4bp2, Cntrl, Pitx3, Ptbp1, Pdia3, Misp3,
U2surp, Cep290, Galnt2, Zfp558, Rcc1l, Ssbp3, Tmem237, 4933408J17Rik, Urb2, Tm4sf5, Tmem184b, Gins1, Insig2, Nudcd1, Rsf1, Hopx, Ephb6, Tlcd1, Mrps2, Polb, Rras2, Cdip1, Cuedc1, Kif20a, Rer1,
Arhgap23, Anp32b, Lias, Boll, Bhlhb9, Acbd5, Mmab, Tlr2, Trmt11, Ptges3l, Pgghg, Gabarapl1, Mapk9, Ep400, Zfp335, Lmtk3, Usp40, Papola, Blvra, Rab35, Rpl14, Mbd2, Nlk, Pdss2, Immp1l,
Uspl1, Xpr1, Dusp1, Lpgat1, Garem2, Daam1, Slc15a4, Mprip, Mlst8, Gins2, Glcci1, Rita1, Gng7, Kmt2d, Map3k1, A130057D12Rik, Cdca7l, Rapgef1, Dennd6b, Dusp7, Ubxn2b, Apba1, Hnrnpf, Gm7324, Smyd2,
Serinc3, Zdhhc4, Palld, Sdk2, Lrrc40, Mid1, Snrpa1, Dapk3, Fam241a, Ubald1, Hs3st3b1, Zfp523, BC049762, Cdc14a, Nap1l4, Rhobtb3, Rsrc1, Fcor, Rgma, Ric8a, Suclg2, Echs1, Cep152, Cic, Rnf217,
U2af1, Ddhd2, Ercc1, Dennd4a, Isx, Gm26920, Akr1b10, Agpat3, Rpusd3, Inpp5k, Pex5l, Ralgds, Ca7, Tars3, Nsdhl, Mvk, Ddx42, Oxsm, Cyfip2, Orc6, Eml6, Lemd2, Mllt10, Cstf2t, Iqgap1,
Ap5s1, Hilpda, Mrps14, Dlx4, Bbx, Tns3, Med16, Rac3, Lhfpl5, Mt-Cyb, Gtpbp8, Gm10719, Pisd, Efna5, Phldb1, Cys1, Rad52, Atg14, Mycbp2, Eps15, Ncbp1, Vkorc1l1, Mt2, Msh3, 4931422A03Rik,
Fndc4, Mapk8ip3, Zfp318, Lonrf2, Txndc15, Bcs1l, Fam171a1, 2010109A12Rik, Ints14, Xpot, Ahnak, Mtnd6, Imp4, Msl1, Ormdl1, Lins1, Usp34, Oscp1, Zfand5, Arpc2, Yy1, A730071L15Rik, Abhd4, Ak4, Mblac2,
Itgb3, Tedc1, Rcor1, Stam2, Pbld2, Vldlr, Arl5b, Chadl, Gphn, Clns1a, Atp6v0b, Klhl15, Sfxn5, Tnfaip1, Proser1, Zfp532, Epha5, N4bp2l2, Sprn, Rsph14, Nemp2, Ccna2, Txndc12, Nr4a3, Cog6,
Hacl1, Fam220a, Ttll11, Timcc, Rab36, Txndc17, Sh2d3c, Inpp4a, Tcp11l1, Ubl3, D3Ertd751e, Gins3, Macir, Dars1, Ntm, Trpt1, Pgp, Pcnx3, Gmeb2, Pum3, Grk2, Lancl3, Amfr, Tnfrsf23, Apc,
Gm28036, Faah, Golph3, Zfp995, Prdm15, Amd1, Maco1, Rps14, Nop14, Phf23, Vegfb, Phf20l1, Rap2c, Tmem218, Ints6, Memo1, Diaph2, Tmem221, Cep112, Slc4a1ap, Bloc1s2, Cacng2, Chchd1, Ypel2, Epb41l2,
Agap1, Tm2d2, Zfp160, Lhx2, Gar1, Prdm2, Htatsf1, Pex7, Uvssa, Arl6ip6, Soat2, Oser1, Lrig2, Rassf8, Cep120, Fam222b, Fam76b, Slc22a4, Fam222a, Hic2, Naa35, Pno1, Stat6, Pigk, Ubr2,
Clec16a, Hnrnpm, Furin, Srebf2, Ddx49, Mafa, Rufy3, Otud5, Kif13b, Kcnk3, Mttp, Slc12a2, Espn, Zdhhc6, Entpd5, Gclm, Hnrnpl, Ralgps2, Zfp217, Galr3, Klhl36, Crybg2, Hnrnpdl, Eif2ak1, Dis3,
Gen1, Csk, Slc2a3, Frat2, Brms1l, Ptov1, Rnd2, Asb7, Cenpo, 2810021J22Rik, Hdhd2, Rpap2, Vcl, Heatr5b, Cdkl3, Etnk2, Rnf8, Polr2j, Tm2d3, Snx3, Adgrl2, Lsm8, Klhl18, Aldh6a1, Otud3,
Myo18a, Ciao1, Tank, Pmaip1, Sp2, Rabggtb, Ctsc, Gipc3, Slx4, Zfp27, Nr6a1, Tex10, Dido1, H2-T13, Fam120c, Rrm2, Med15, Qdpr, Rbm4b, Pigq, Pde12, Dpy30, Ddx39b, Tmem87b, Bltp1,
Bcl6, Klf7, Mix23, Hecw2, Slc25a53, Dbf4, Fam98b, Sirt1, Smim8, 9030612E09Rik, Srpk2, Pcf11, Ccdc88a, Plaat5, Sptbn1, Phka2, Topbp1, Foxm1, Tanc1, Tmub2, Kiz, Otud1, Fam219a, Macf1, Prdx6,
Diras1, Atp5f1e, Eps8l2, Hc, Mapre3, 4930524J08Rik, Tmem259, Syngr2, Ssbp4, Rpl41, Shcbp1l, Gna11, Acot12, Ppip5k1, Cbx8, Crtc1, Mxra7, Os9, Slc25a10, 9330159F19Rik, Ddx20, Gm21738, Mier3, Msh6, Adgrb1,
Pcyt1a, Pdf, Pde8b, Utp11, Fam168a, Tax1bp1, Adprs, Dnajb12, Igsf9b, Tafa5, Dazap1, Nln, Elavl2, Fgf8, Srek1ip1, L1cam, Gucy1a1, Baiap2, Tmem198, Ppt1, Syne2, Kif15, Dnajc8, Arhgap31, Denr,
Trafd1, Cux2, Slc25a40, Snrpa, Trim39, Gab1, Abhd2, Tle5, Dnmt3b, Nkd1, Slc60a2c, Armc7, Riox2, Wtip, Ost4, Hdac6, Eef2k, Rab43, Hacd3, Zfp566, Mark1, Psme1, Hnrnpu, Adpgk, Greb1,
Tmem135, Cnnm2, Zfp354c, Pold1, G3bp2, Tet2, Tmbim6, Zfp706, Scarb2, Slc25a17, Mrpl34, Ina, Tut1, Smim33, Jag1, Mgll, Bdh2, Mdc1, Spdya, Ankrd17, Ubn1, Lzic, Fam174c, Camkk2, Rpl23,
Mtmr3, Rbm17, Marchf6, Rad1, Rfx5, Ogg1, B3gnt5, Gatad2b, Epb41, Marchf7, Gemin2, Nol12, Zfp696, Josd2, Uqcc4, Rchy1, Lekr1, Lxn, Rdh5, Donson, Enpp5, Nudt17, Spryd3, Sumo2, Serf2,
Relb, Cyth1, Orc2, Fam193b, Rfk, Paxip1, Gtf3c2, Plekha3, Zfp341, Ptp4a2, Ift25, Clybl, Bfar, Dnm1, Pgs1, Ucp2, Lig3, Lgals1, Il6st, Cdkn1a, Rrp1, Vcpkmt, Fxyd5, Ppp2r5d, Garem1,
Golim4, Aplf, Ranbp1, Mta2, Glt8d1, Cnot3, Cyp2j9, Mtss2, Zbtb43, Cfap251, Kremen1, Fance, Tnfrsf22, Vstm2b, Dusp6, Prag1, Dctd, Gigyf2, Rcor2, Myorg, Drc4, Pex11g, Rnaseh2b, Sema3c, Rrbp1,
Rmi1, Dffb, Ankrd28, Tmem42, Klf2, Tpgs1, Sash1, Hjurp, Hinfp, Ctdspl, AU040320, Mis12, Mtarc1, Eloc, Snx27, Eomes, Prxl2b, Ppp1r2, Tasor, Chst9, Gpr173, Rassf1, Zbtb49, Sec11c, Pard6b,
Aldoc, Rab29, Napa, Wapl, B3galt4, Maml2, Wdr19, Slco4a1, Asah1, Cnih4, Arhgap11a, Slc9d1, Prkcsh, 6820408C15Rik, Casd1, Becn1, Dsn1, Lrriq3, Psip1, Eps15l1, Fbln7, Zfp664, Nr5a2, Gins4, Prtn3,
Kctd2, Vta1, Iscu, Dzip1, Lactb2, Ppan, Syngr1, Ccna1, Plk2, Insr, Il1rap, Ric1, Nyap1, Eef1b2, Ythdf2, Socs6, Rasgef1c, Dnajb11, Immp2l, Pgap3, Zfand4, Pxmp2, Galnt10, Zfp658, Dbnl,
Itln1, Gatad2a, Senp2, Usp43, Anks3, Acsl4, Fpgs, Inpp4b, Cep295, Dnm2, Zic4, Thap12, Tbc1d7, Prmt7, Rbis, Set, Slc66a2, Zkscan16, Dolpp1, Arhgef6, Hacd1, Gm9949, Tmem129, Psmf1, Api5,
Slc4a8, Slc25a33, Dclk1, Satb1, Tspan17, Mrpl32, Dhx38, Hook3, Cep83, Tarbp1, Fgd3, Szt2, Ghrh, Esco1, Cyb5a, Ctnna2, Irf9, Rmp64, Cdc42se1, Wwc1, Azi2, Vcpip1, Kdm7a, Rnf32, Dock10,
Sh3rf1, Cwf19l1, Camta1, Vti1b, Dicer1, Xk, Hspa9, Arfgap3, Smim11, St13, Polr1a, Ankrd40, Pdzd2, Slc39a13, Mtif2, Smap2, Myl12b, Ccdc43, Drg1, Ubxn11, Crhr1, Cdc25c, Babam2, Sncb, Etfdh,
Cdc27, Ext1, Ppwd1, Ect2, Agfg1, Lin54, Ercc8, Dck, Supv3l1, Zfp950, Farsa, Rasa1, Pqbp1, Cfap20, Ldb1, Olig2, Rnf170, Srsf9, Dlgap1, Zfp874a, Morc2a, Tmem9b, Zfp956, Senp3, Sun2,
Glra1, Cpne2, Lfng, Fbxo36, Rnf19a, Ropn1l, Mfap3l, Pou4f1, Rbm34, Crem, Tada1, Hira, Rab31, Fancf, Kcnk9, Actl6a, Adgra3, Wiz, Arf5, Nfxl1, Mettl9, Arf6, Zw10, Wdr12, Ppp1r3f,
Nol9, Slc22a5, Lrch4, Brd8, Atxn7, Snrnp200, Gosr1, Dcakd, Dcaf13, Rgp1, Rps20, Sema4g, Pabpn1, Vasp, Mis18bp1, Acad8, Eif5a2, 9530068E07Rik, Jmy, Map4, Sft2d1, Kbtbd8, Lin9, Rpl22, Rorc,
Rnf182, Mlf1, Stag3, Rrm2b, Snapc3, Ngly1, Ercc4, 9430015G10Rik, Lonp1, Tent2, Zfp120, Btrc, Ncbp2as2, Nfe2l1, Optc, Slc41a3, Nsg1, Bivm, Erp29, Pja2, Krit1, Ccl25, Arl3, Acvr1c, Tpd52l2,
Teddm2, Itgb1, Ube2g1, Wdr25, Tbce, Nfkbia, Tsr1, Flt3, Mdn1, Chchd7, Sec24b, Gps2, Tmbim4, Saxo2, Fam3c, Ywhaq, Tmem106c, Ptges2, Eloa, Haus8, Lman1, Alkbh3, Srxn1, Tmem229a, Eya1,
Gspt2, Zdhhc3, Nif3l1, Cisd2, Zfp319, Eef1akmt3, Basp1, Creld2, Rai2, Fbh1, Pbld1, Hip1, Fip1l1, Sema5b, Tmem131l, Blmh, B4galt3, Fbxo31, Trim3, Atp7a, Xpo5, Fuca2, Kntc1, Crtac1, Sub1,
Pim2, Cep131, Gm10717, Frat1, Mtg2, Polr3g, Rybp, Gm27021, Tspan2, Ccdc30, Trpm3, Prkd1, Cox7a2l, Samtor, Dclre1a, Dgcr8, Arhgap12, Elavl1, Pacc1, Zbtb18, Usp25, Prrt4, Pi4ka, Rab7, Jmjd1c,
Lgals3bp, Map3k14, Slx9, Spout1, Mpc1, Rcbtb1, Slc30a1, Ccdc97, Miga2, Nudt6, Wipi1, Kdm3a, Atm, Erich2, Epb41l4a, Polh, Magt1, Mcoln1, Gabbr1, Tet3, Fubp1, Csrnp2, Nacc2, Ttc17, Pitpnc1,
Pdzrn3, Nfrkb, Mknk2, Eif5a, Zbtb20, Mmgt2, Tedc2, Gm10308, Ccdc74a, Nol4l, Bcor, Utp4, Arb2a, Mterf2, Cenpn, Src, Spata6, Rap1gds1, Cops4, Lyrm7, Akap10, C2cd3, Pcgf2, Zcwpw1, 4933427D14Rik,
Ppp3cc, Chpt1, Bcl2l2, Pds5b, Cldnd1, S100a1, Gramd1a, Tpm1, Nfya, Nub1, Ccp110, Rnft1, Nos1ap, Nrbf2, Fbxo46, Chid1, Osgin2, Prkcb, Ccdc92b, Cutc, Brd3, Slc23a2, Dnaja1, Dgke, Fam131b,
Otud7b, Acap2, Gtf2e2, Efcab14, Pex12, Gatd1, Kcnn2, Ate1, Zfp949, Catsperg1, Bhlhe41, Iqcb1, Otub1, Vapb, Tmcc2, Ppm1d, St6galnac6, Kcnc1, Odad3, Dgcr2, Pnpla8, Ube2j1, Bend3, Gm28047, Ttc21a,
Triap1, Scp2, Usp47, Lrrc41, Mertk, Cxcl10, Enah, Ttk, Setx, Lrriq1, Ube4b, Kcnh3, Mapk4, Fbxw5, Angel1, Rsph3b, Spag4, Dennd4c, Spdye4b, Rad18, Mst1r, Tmf1, Naglu, Retreg2, Slx4ip,
Sfi1, Mrpl49, Bap1, Eif1b, Mzt2, Acvr1, Ntpcr, Naa15, Ncapg, Bmpr1b, Traf6, Ppp6r1, Ythdf3, Nars2, Gas7, Morn3, Wnt2b, Mrpl52, Cp, Usp8, Stn1, Bcap29, Ei24, Fcho1, Pxdc1,
Plekhh2, Smim7, Thrb, Acadl, Wdr89, Plppr3, Epb41l5, Iqsec1, Ube2s, Mrpl12, Cdc34, Crbn, Mtnd2, Sf3b4, Tsc2, Trim24, Cdc50a, Idh3a, Klhdc2, Btaf1, Ppm1g, Elovl7, Slc37a2, Trpc4ap, Tesk1,
Arsg, Gpsm1, Pstpip1, Bend4, Pdap1, Kmt5c, Arhgef10l, 2210016L21Rik, Marchf3, Ncor2, Rxrb, Slc7a6, Rab5b, Zhx2, Gng5, Atp5mg, Rcan1, Pgd, Lrrc24, Mtfr1, Usp30, Slc37a3, Vps33a, Arid3b, Sec23a,
Tjp1, Slc25a32, Slc22a12, Cebpg, Top2a, Rfx7, Cndp2, Rnaseh1, Letmd1, Timp4, Snu13, Fbxo7, Rfx1, Trim37, Snd1, Gm37988, Slc38a7, Taf1a, Smarcad1, Srcap, Chmp7, Rpl11, Atp5po, Eml4, Tube1,
Pask, Il17rb, Uqcr11, Nadk, Yif1a, Ilk, Samd8, Tmem201, Stim1, Mlycd, Thoc7, Ifnar1, Sall3, Prkar1b, Rpe, Bend5, Pdhx, Pskh1, Pnpla7, Mrps27, Tbc1d16, Rgl2, Cdk12, A530084C06Rik, Zfp94,
Hus1, Plxnb2, Alcam, Rassf2, Cdca2, Unc5b, Git1, Wdr54, Ufl1, Dlk1, Septin9, Dot1l, Zfp618, Gart, Rcc1, Usp4, Tspyl2, Lrrc14, Mgme1, Tmem116, Snrpb, Fam72a, Ndufaf4, Uhrf2, Zup1,
Tmem167b, Rnf19b, Pdhb, Suco, Cox5a, Xrcc6, Mpc2, 2810408A11Rik, Rnf13, Hcfc1, Mslnl, Gpn1, Mrps18b, Pex26, Tmem123, Taok2, Gabrb3, Pag1, Zmat3, Cops6, Znrf3, Fbxl13, Bclaf3, Ezr, Sec11a,
Tmx4, Maf1, Ankle2, Mtr, Lypla2, Cyp2u1, Mapk14, Jtb, Chst12, Orc3, Cspg5, Pdcl, Kbtbd3, Dusp22, Orc4, Akt2, Inpp5f, Tfdp2, Ptpn13, Slc6a8, Timp2, Prr29, Zscan22, Ark2n, Abcd3,
Tmem170b, Psma4, Trim7, Fyttd1, Trir, Tpra1, Opcml, Fam149a, Psme2, Ttll7, Vps26c, Faap100, Kank4, Svil, Hccs, Polr1f, Iws1, Tmem80, Zyg11b, Rras, Dhx37, Srl, Rnf146, Prkar2b, Fzd4,
Trpm7, Stag1, Ints11, Rnf112, Slc2a6, Slc35e1, Dennd4b, Ccdc157, Septin7, Vsig10, Vdac3, Rhou, Zbtb21, Sfswap, Uqcc1, Acot4, Ola1, Nanos1, Nedd4, Ago3, Srp19, Psmc2, Usp28, Lig1, Gpam,
Wbp1, Rfesd, Ndufb2, Mrpl45, Sclt1, Ccne2, Ubr7, Crocc, Rgs2, Slc9a7, Aldh7a1, Zfp110, Mms22l, Cbs, Septin2, Zfp282, Cep192, Cyb5rl, Sh3glb2, Med13, Ccser2, Unc50, Ly6l, Homer3, Qsox1,
Zfp251, Smim29, Tnfsf13, Rab1b, Atp8b1, Mdm2, Dag1, Nectin2, Sh2d7, Odf2, Cadps2, Acin1, Ss18l1, Ndufs1, Nfkb1, Snx6, Tmem186, Rrp7a, Dnajc5, Slc12a6, Hivep3, Ccdc28a, Ccdc177, Med21, Mettl8,
Necap1, Rpl37, Grn, Nup210, Dmac2l, Arvcf, Mtch1, Actn4, Aph1b, Stard6, Psme3ip1, Iqch, Oxsr1, Abcf3, Aamp, Dst, Tor4a, Adh5, Hmgcl, Wdr31, Gnl1, Sdf4, Adamts9, Ivd, Cdk4,
Mrgbp, Hadha, Myl3, Crebzf, Top3b, Pam, Cdkn1b, Irak2, Rab40b, Txnrd3, Nudt18, Sap25, Rrp9, Mapkbp1, Gdnf, Mbtd1, Dusp4, Htra1, Ficd, Hgs, Gde1, Trip4, Aifm1, Commd2, Cdon,
Serp1, Vwa5b2, Fndc3b, Lamp1, Frmpd1, Sema6d, Gpd2, Rhno1, Parva, Ccdc171, Zfyve16, Pcx, Myo9b, Cdca7, Tead3, Add1, Sfpq, Gpr85, Bltp3a, Saal1, Fbxo24, B4galnt4, Ndufaf2, Csnk1d, Peak1,
Rnf139, Fbxo9, Akirin1, Lipt2, Lrrc28, Gm21992, Grp, Chst10, Ank, Clk2, Nlrx1, Tbck, Top2b, Nudt22, Daxx, Clcn2, Fbxl17, Brap, Strip2, Tmem167, Plekhm1, Fgd4, Vezt, Nipa2, Zfp655,
Erg28, Pip4k2a, Chtf8, Ublcp1, Fam184a, Cpd, Fyn, Cnksr1, Mybl2, Klhl28, 6430550D23Rik, Creb1, Sanbr, Pamr1, Ror1, Marchf5, Mideas, Zpbp2, Rpl9, Ccdc148, Mapk1ip1l, Slc25a14, Limd2, Ranbp9, Stk38,
Pakap, Celf1, Plcg2, Foxp1, Scaf1, Tbrg4, Atp8a1, Sptan1, S100a4, Thoc1, Eepd1, Slc25a51, Aaas, Hsp90aa1, Taf10, Bcl7a, Gm5464, Zfp609, Mylip, Slc46a3, Gadd45b, Ppa2, Alyref, Ep300, Dnajc19,
Ndnf, Zfp708, Dhrs11, Ppp2r3d, Ttc9c, Exoc2, Tlk1, Sesn2, Mark3, Ptgr3, Fam3a, Zdhhc20, Lingo1, Sun1, St6galnac3, Tmem71, Hdac5, Gpc4, Slc10a7, Shisa5, Tspan33, Eif2b4, Pak2, Ak5, Manea,
Ky, Ccdc191, Mcm7, Gnao1, Zzef1, Sdf2l1, Ankrd2, Moap1, Agk, Mkrn1, Sez6l, Npr2, Lcmt1, Tgds, Slc39a10, Kiaa0100, Cul3, Akt1s1, Tfam, Tnpo3, Dusp14, Suz12, Pmpca, Xrcc1, Hint3,
Ptbp2, Styxl1, Ankrd44, Nrxn2, Tmem70, Phc3, Ap4e1, Rnf38, Aff1, Osbpl8, Ifngr1, Oxld1, Timm29, Cwc22, Osr2, Tppp, Etfrf1, Zdhhc7, Zbtb8os, Slc35f4, Thg1l, Dock8, Gmds, Dusp10, Ccm2,
Tssc4, Agpat2, Usp42, Tspan9, Ercc6, Hmga2, Lysmd3, Igsf11, Tle3, Rad23b, C2cd2, Chst15, Tmed7, Polr1c, Ncam1, Epn1, St8sia1, Pdcd2l, Pik3ca, Nbeal1, Por, Celf2, Zfand3, Commd1, Pip5k1c,
Zfp638, Acvrl1, Tmem267, Otulinl, Dmwd, Rint1, Brat1, Urgcp, Csf1, Rbm26, Dnpep, Dlg1, Anapc1, H2ac18, Pkp4, Cdca3, Prkg1, Farp1, Il4ra, Trabd, Parp10, Xrn1, Vangl1, Iqcg, Tmem183a,
Pcdh10, Herpud1, Kifbp, Slc37a4, Nsd3, Mcfd2, Prmt6, Plekha1, Cdca5, Mapk8, Tamm41, Ddit4, Trmt10a, Qtman, Fhl1, Phc2, Atp5f1b, Rest, Ywhae, Dap, Vps37c, Twnk, Kctd12, Dlgap3, Saxo6,
Fam110a, Nudt16, Plpp1, Slc35b1, Slc35b2, Frmd5, Unc80, Rps19, Rab20, Vapa, 4930503L19Rik, Pptc7, Stk36, Tcf3, Zbtb7b, Tubgcp5, Atf1, Gls2, Snapc2, Ripor1, Fbxl2, Ppp1r3c, Ttc41, Atp6v0a2, Osbp2,
Cgref1, Xkr6, Klhl29, Btd, Pgpep1l, Fmnl2, Stk11, Golm2, Thap7, Pkn2, Pde4d, Mob3a, Arrdc1, Arfgef2, Fhad1, Zfp12, Tpst2, Slc61a1, Sir2l1, Atp13a3, Zfp606, Pik3r1, Prep, Slc19a2, Cd164l2,
Wdr90, Rab15, Dnajc11, Slc4a2, Zfp426, Ralgapb, Mff, Prkar1a, Anapc4, Vwa5b1, Parp6, Ttf1, Ddias, Matcap1, Gmpr2, Anapc5, Alg12, Chst3, Esyt2, Espl1, Cbx1, Fgf18, Grip1, Far1, Mpv17l,
Ap2a2, Slco5a1, Eva1c, Clvs2, Vezf1, Ptprr, Myo5a, Senp8, Zfp697, Mrps5, Gnb1l, Lyplal1, Peds1, Gkap1, St3gal4, Actr1a, Clip1, Hmgn2, Mtpn, Zfp438, Gan, Zfp948, Sin3b, Gm10961, Kri1,
Ubxn8, Trrap, Plekha4, Lcmt2, Abl2, Rhbdd3, Tspan4, Auh, Tbc1d2b, Krabd3, Smyd4, Vwa3b, Cyb561d2, Paqr8, Nudt3, Rrm1, Tcf25, Hoxa10, Rraga, Grk6, Btbd9, Cda, Isy1, Tvp23b, Pop7,
Efr3b, Ddx19b, Mtres1, Sbf1, Rmdn3, Zfp619, Npc1, Cpne5, Vps45, Ankzf1, AU041133, Ppp4r3a, Znrf2, Tram2, Sec62, Dync1li1, Kif5c, Gas2, Psen1, Tubgcp3, Gpatch11, Ypel5, Ufsp1, Myo10, Bckdha,
Sf1, Srpra, Tbc1d20, Jak2, Adar, Adam23, Ovca2, Zmiz2, Tm9sf2, Aimp1, Brf1, Zfp945, Ndufa10, Cpsf4l, Zfp207, Alkbh4, Aph1c, Decr1, Lamc1, Arrb2, Npat, E130114P18Rik, Mlh1, Ptgdr2, Clic4,
Pik3c2a, Galnt17, Ing2, Cbx2, Mpnd, Map4k4, Myh13, Tor2a, Sorcs3, Hspa14, Osbpl2, Fryl, Mettl25b, Tacc3, AW554918, Lemd1, Abhd17b, Gm527, Tmem131, Bphl, Atic, Dmxl1, Golph3l, Cmc2, Tulp4,
Sbf2, Cpeb4, Ubxn2a, Fbxw7, Eno2, Cpsf2, Csrnp3, Hps4, Pmm1, Samd4, Jun, Yjefn3, Wsb1, Nab2, Acer2, Dbh, Ppid, Hexim2, Ca10, Chmp5, Sdccag8, N4bp3, Gm21083, Rpp25l, Atrn,
Hsph1, 6430548M08Rik, Lrrc8d, Tmem63a, Slc35f3, Col6a6, Snn, Clec2d, Ttc33, Zfp410, Gm10718, Atxn1l, Ugcg, Mocs2, Psmb7, Mthfd2l, Raver1, Mindy4, Lmln, Wdhd1, Ric3, Nkiras2, Ildr2, Mpp1, Cox5b-ps,
Igf2bp2, Sgpl1, Pikfyve, Bmp7, Layn, Kctd7, Cenpc1, Map2k2, A730061H03Rik, Snrpb2, Iah1, Gramd2b, Mreg, Uhrf1, Sqor, Fbrsl1, Bnip3l, Sacm1l, Gtf2h2, Ghitm, Nisch, Sec61a2, Kifc1, Btg2, A330017A19Rik,
Ewsr1, Pld3, Arl6ip1, Smad9, Rab8b, Tef, Plekha5, Katnb1, Gldc, Ankib1, Junb, Ppfia1, Ubp1, Ociad1, Piezo1, Tut4, Ctsb, Slain1, Tgfbrap1, Zfp513, Inca1, Haus6, Lrp6, Rundc1, Smim12,
Tpcn2, Trit1, Coil, Tmem106b, Arhgef11, Abcf1, Psmd8, Izumo4, Olfm1, Camk1d, Uso1, Arhgap22, Nmnat3, Znhit1, Usp48, Rbbp8, Tnfrsf1a, Nnt, Cep250, Ehmt1, Slc25a16, Akr1a1, Fndc3a, Ecsit, Zfyve27,
Camta2, Cstad, Per2, Pdcd11, Bub3, Ppp2r2d, Mat2b, Wnk2, Cebpb, Suv39h2, Ano10, Fbxl5, Aunip, Slc25a3, Acsl1, Rsbn1, Ccl6, Polr3h, Lrrc47, Med10, Cab39, Nop9, Uqcrc1, Cdc7, Dennd11,
Cnpy4, Ten1, Igsf9, Rab4b, Myo5b, Plekhg5, Tgfb1, Golga7, Rc3h2, Fahd1, Shld2, Wars1, Dyrk1b, Farsb, Pals1, Lrrc8b, Unc5d, Psmd11, Rnf4, Sync, Papss1, Zc3h10, Pdgfa, Cdk6, H13,
Ttc19, Mcph1, Abcg2, Prrc2c, Prkrip1, Mrpl13, Asl, Qsox2, Irf2bp2, Metap1d, Rrn3, Crkl, Klhl13, Clasrp, Numa1, Gas2l1, Gtf2h1, Nelfe, Gucy1b1, Sesn1, Pum2, Ntan1, Krcc1, Pias4, Dgkd,
Vps26a, Dcun1d4, Rev1, Wdr45, Trpm8, Epc2, Prpf40a, Pcbd2, Sppl3, Zdhhc12, Fosl2, Dpy19l4, Ssbp1, Ddhd1, Lrrfip1, Dohh, Adck5, Stip1, Bccip, Nav3, Ica1l, Sphk2, Rassf4, Gpx4, Ddx43,
Crhr2, Cops5, Trio, Ap2m1, Xylt1, Ap2a1, Osbpl6, Rars2, Prr3, Zc3h4, Zfp598, Gm5444, Hmces, Cacnb1, Rpl3, Pgm5, Kcnb2, Myl12a, Rfc5, Ltv1, Odf2l, Tyms, Rnf144a, Gcat, Usp24,
Itga8, Gga3, Ocln, Fkbp5, Fam193a, Slc43a2, Sik3, Gm9925, Pdzd11, Prex1, Fgf1, Mbd4, Pds5a, Mphosph8, Deaf1, Csf3r, Pbx4, Prcc, Dcc, Hspd1, Fos, Creb3, Smg5, Syne3, Pcsk2,
Smad7, Rplp1, Nfatc2ip, Pcif1, Carf, Zcchc8, Lrp1, Map2k7, Clspn, Dnajb9, Dgcr6, Hmg20b, Rbfa, Fmc1, Bbip1, Tas1r1, Preb, Mef2d, Catsper2, Ap1ar, Zfp58, Ncan, Castor1, Entr1, Rbm39,
Dynlrb1, Ppp1r7, Ntsr2, Mmaa, Mbtps1, Pogk, Rbm14, Pacsin3, Hs2st1, Mydgf, Iqce, Dcaf10, Gpr27, Aldh9a1, Inpp5a, Atad3a, Nkrf, Grb2, Hscb, Tmem89, Fam81a, Pick1, Mtmr1, Myb, Pea15a,
Adamts2, Rhod, Sf3a2, Rapgef2, Gsto1, Uba6, Nadsyn1, Brd4, Exosc8, Arnt, Tmem107, Calu, Fchsd2, Wrnip1, Usp35, Ube2c, Numbl, Ngdn, Smarcd3, Scube2, Syt1, Dll3, Ppp1cc, Camk2g, Kptn,
Kbtbd7, Atl1, Rps21, Pygb, A930003A15Rik, Dgat1, Taldo1, Brpf1, Pcdh11x, Pkdcc, Adam17, Meaf6, Cyb561d1, Mpdu1, Nxph3, Zswim8, Dnaaf11, Zdhhc13, Spring1, Adgra1, Slc16a12, Ndufa6, Msh5, Brd1, Tmem161a,
Cd300c, Spry4, Lrfn5, Kat6a, Snip1, Dyrk1a, Dlx1, Zfp526, Rps27, Tnfaip8l1, Gba2, Exo5, Ugp2, Dnmt3a, Tbc1d13, Trib2, Zdhhc5, Stk25, Lrwd1, Stxbp5, Nemp1, Cox11, Ak1, Ubtd1, Vamp3,
Alkbh2, Esrra, Slc25a45, Mef2c, Rgl1, Ccdc92, Cnot12, Tbc1d22a, Ablim2, Tmem220, Hmgxb4, Ccnf, Arl2, Sde2, Pdk4, Nfkb2, Uck2, Epb41l1, Pdp1, Mepce, Pgrmc2, Ybx1, Zfp93, Ropn1, Zfp786,
Zswim7, Msh2, Pnrc1, Zfp646, Cdc42se2, Prkra, Tardbp, Gpr180, Dhx32, Atpsckmt, Gpat4, Ofd1, Pax3, Rps3a1, Rictor, Paip1, Bbs9, Cmip, Oma1, Cltc, Tsen15, Rps24, Ncln, Cab39l, Synj1,
Rab18, Atg13, Rbm45, Carm1, Zcchc14, Steap3, Pradc1, Catspere2, Fam114a2, Tcp11l2, Mrpl51, Gsk3b, Rtl8c, Nmt2, Desi1, Ilkap, Ccdc122, Plekha8, Dusp11, Commd7, Cpap, Mettl27, Rplp2, Lcorl, Usp2,
Map1lc3b, Kyat3, Tmx2, Lrrk2, Sharpin, Dglucy, Slc66a1, Klhdc10, Unc5c, Mrnip, Rnf214, Prxl2c, Stat5b, Sgsm2, Thumpd2, Igfbp3, Nol6, Wdr18, Mboat7, Mrpl47, Kazald1, Ap3s2, Zfp407, Rcn1, Poldip3,
Rps19bp1
